Organism: Canis lupus familiaris
Source: Gene Ontology annotations
Aspect: biological process
Evidence codes: IEA electronic annotation

Genes annotated directly (1):
- MEFV (MEFV innate immunity regulator, pyrin): involved in, IEA

GO term: negative regulation of macrophage inflammatory protein 1 alpha production
Any process that stops, prevents, or reduces the frequency, rate, or extent of production of macrophage inflammatory protein 1 alpha.
Identifier: GO:0071641
Synonyms: negative regulation of CCL3 production; negative regulation of chemokine (C-C motif) ligand 3 production; negative regulation of MIP-1a production
Parent terms: is a negative regulation of chemokine production; is a regulation of macrophage inflammatory protein 1 alpha production
Regulates: negatively regulates macrophage inflammatory protein-1 alpha production
